Organism: Mus musculus
Source: miEAA, GO Annotations indirect mature

microRNAs (7):
- mmu-miR-10b-5p
- mmu-miR-10a-5p
- mmu-miR-339-5p
- mmu-miR-292a-5p
- mmu-miR-504-5p
- mmu-miR-466l-3p
- mmu-miR-290a-5p

microRNA set: structural constituent of synapse-associated extracellular matrix (GO:0150043)
